Organism: Drosophila melanogaster
Source: Gene Ontology annotations
Aspect: molecular function
Evidence codes: IBA biological aspect of ancestor; IEA electronic annotation; ISS sequence or structural similarity

Genes annotated directly (1):
- Rtca (RNA 3'-terminal phosphate cyclase): enables, IEA; ISS; IBA

GO term: RNA-3'-phosphate cyclase activity
Catalysis of the reaction: ATP + RNA 3'-terminal-phosphate = AMP + diphosphate + RNA terminal-2',3'-cyclic-phosphate.
Identifier: GO:0003963
Parent terms: is a cyclase activity; is a ligase activity, forming phosphoric ester bonds; is a catalytic activity, acting on RNA
